Organism: Homo sapiens
Source: miEAA, GO Annotations indirect mature

microRNAs (83):
hsa-miR-1-3p hsa-miR-1205 hsa-miR-1229-3p hsa-miR-122b-3p hsa-miR-1283 hsa-miR-1321 hsa-miR-142-3p hsa-miR-148a-3p hsa-miR-148b-3p hsa-miR-152-3p hsa-miR-155-5p hsa-miR-16-5p hsa-miR-18a-3p hsa-miR-1909-3p hsa-miR-202-5p hsa-miR-21-3p hsa-miR-210-3p hsa-miR-222-3p hsa-miR-298 hsa-miR-29a-3p hsa-miR-29c-3p hsa-miR-3065-3p hsa-miR-30a-5p hsa-miR-3119 hsa-miR-3613-3p
hsa-miR-3620-3p hsa-miR-376a-5p hsa-miR-382-3p hsa-miR-383-3p hsa-miR-3960 hsa-miR-423-5p hsa-miR-4270 hsa-miR-432-5p hsa-miR-4320 hsa-miR-4441 hsa-miR-4456 hsa-miR-4467 hsa-miR-452-5p hsa-miR-4654 hsa-miR-4676-3p hsa-miR-4693-5p hsa-miR-4708-3p hsa-miR-4709-3p hsa-miR-4739 hsa-miR-4756-5p hsa-miR-4766-3p hsa-miR-4769-5p hsa-miR-490-3p hsa-miR-5003-5p hsa-miR-504-5p
hsa-miR-5089-5p hsa-miR-541-3p hsa-miR-548ac hsa-miR-548as-3p hsa-miR-548bb-3p hsa-miR-548d-3p hsa-miR-548h-3p hsa-miR-548p hsa-miR-548z hsa-miR-6132 hsa-miR-637 hsa-miR-6507-3p hsa-miR-654-5p hsa-miR-6722-3p hsa-miR-6751-5p hsa-miR-6752-5p hsa-miR-6754-5p hsa-miR-6769a-5p hsa-miR-6769b-5p hsa-miR-6803-5p hsa-miR-6809-5p hsa-miR-6835-5p hsa-miR-6836-5p hsa-miR-6838-3p hsa-miR-6842-5p
hsa-miR-6852-5p hsa-miR-6871-3p hsa-miR-7110-5p hsa-miR-7851-3p hsa-miR-8072 hsa-miR-8485 hsa-miR-892c-3p hsa-miR-92a-2-5p

microRNA set: positive regulation of basement membrane assembly involved in embryonic body morphogenesis (GO:1904261)
